Disease: cone-rod dystrophy 3
Species: Homo sapiens
Database: Alliance of Genome Resources disease annotations
Description: A cone-rod dystrophy that has material basis in homozygous or compound heterozygous mutation in the ABCA4 gene on chromosome 1p22.
Identifier: DOID:0111013
Synonyms: CORD3
Parent terms: is a cone-rod dystrophy
Evidence codes: IAGP association of genotype and phenotype; IEA electronic annotation

Associated genes (1):
- ABCA4 (ATP binding cassette subfamily A member 4): implicated, IAGP | implicated via orthology, IEA based on Abca4 (Mmu)
